regulation of axon regeneration (GO:0048679)
Danio rerio, FishEnrichr library GO Biological Process GeneRIF

Set type: genes linked to the term through PubMed papers that mention both

Genes (11):
col12a1a col12a1b ctnnb1 e2f7 hif1ab l1cama ngb nrp1a rtn4b sox11a sox11b
